Parkinson's disease 17
Mus musculus, Rat Genome Database disease ontology annotations

A late-onset Parkinson disease that has material basis in heterozygous mutation in the VPS35 gene on chromosome 16q13.

Identifier: DOID:0060897
Synonyms: autosomal dominant Parkinson disease 17; PARK17; Parkinson disease 17; VPS35-RELATED CONDITION
Parent terms: is a autosomal dominant disease; is a late onset Parkinson's disease
Evidence codes: IAGP association of genotype and phenotype; ISO sequence orthology

Genes annotated directly (1):
- Vps35 (VPS35 retromer complex component): IAGP from MouseDO; ISO from OMIM; ISO from ClinVar PMID:17576681
